# protein targeting to vacuole

Organism: Candidozyma auris
Source: Gene Ontology annotations
Aspect: biological process
Evidence codes: IEA electronic annotation

The process of directing proteins towards the vacuole, usually using signals contained within the protein.

Genes annotated directly (2):
- B9J08_001585: acts upstream of or within, IEA
- B9J08_001838: acts upstream of or within, IEA

Further genes annotated to more specific terms (5):
- B9J08_000437
- B9J08_005071
- B9J08_000023
- B9J08_004948
- B9J08_000602

Identifier: GO:0006623
Synonyms: protein vacuolar targeting; protein-vacuolar targeting; protein-vacuole targeting; vacuolar protein sorting
Parent terms: is a protein targeting; is a intracellular protein transport; is a vacuolar transport; is a protein localization to vacuole; is a establishment of protein localization to vacuole
Child terms with annotated genes: cytoplasm to vacuole targeting by the NVT pathway (5)
